L-ornithine biosynthetic process
Homo sapiens, Gene Ontology annotations

The chemical reactions and pathways resulting in the formation of ornithine, an amino acid only rarely found in proteins, but which is important in living organisms as an intermediate in the reactions of the urea cycle and in arginine biosynthesis.

Identifier: GO:0006592
Synonyms: ornithine anabolism; ornithine biosynthesis; ornithine formation; ornithine synthesis
Parent terms: is a ornithine metabolic process; is a amino acid biosynthetic process; is a non-proteinogenic amino acid biosynthetic process
Aspect: biological process
Evidence codes: IMP mutant phenotype

Genes annotated directly (1):
- ALDH18A1 (aldehyde dehydrogenase 18 family member A1): involved in, IMP PMID:11092761; IMP PMID:26297558
